Organism: Homo sapiens
Source: Enrichr library Rare Diseases AutoRIF ARCHS4 Predictions
Set type: genes associated with a disease
Resource: https://amp.pharm.mssm.edu/geneshot/

Genes (200):
AFDN, WDFY3, NOVA1, TUBB2B, FZD3, MAP1B, PAFAH1B1, KIF3A, KIDINS220, CADM4, STXBP1, QKI, TMEM178B, ARHGAP21, STMN4, NYAP1, NDRG4, KIF21A, DLG4, SHC3, CELF3, TAGLN3, NEO1, CELSR2, STOX2,
TUBB2A, RTN4, SPAG9, KCNQ2, B3GAT1, FNBP1L, KIF3C, DPYSL3, BASP1, GRIA1, MAPK8IP2, ARHGEF9, DENND2A, DLG2, SYT11, MAP6, SNAP91, CACNG7, TUBA1A, KIF5C, SCAMP5, CLASP1, TNKS, PPP2R2B, KALRN,
PTPRS, CADM2, TRIM2, NOS1AP, CLIP2, GNAO1, DCLK1, MAGED4B, GAP43, PTPRD, DOCK3, MEGF8, SRCIN1, CHL1, HECTD4, CDK5R1, UNC13A, ADGRB2, EPB41L1, NDFIP1, MTCL2, NFASC, MVB12B, GABBR1, MAST1,
NLGN2, FMNL2, NRCAM, LSAMP, FEZ1, ATP6V0A1, DIP2C, PCDHGB6, ATP9A, AKAP6, SCN2A, KLC1, RGMA, APLP1, LONRF2, TTLL7, PEG10, GRIA2, BRSK2, RGS12, DYNC1H1, BSN, NRXN2, ARNT2, APBB1,
ST8SIA2, CSRNP3, MAPK8IP1, CTIF, SV2A, BRSK1, C14orf132, ATP1B2, SYT1, TMOD2, GPRC5B, SCD5, MAPT, PRRC2B, PNMA8A, B4GALNT4, APBA2, CTNNA2, RIMS3, MYT1L, ABI2, DNAJC6, ANK2, ABAT, KIF1A,
MCF2L, APBA1, CTNND2, TUB, RTN1, PDZD4, NACAD, ATCAY, KIF1B, CEP170, RAB3C, DPYSL5, SEZ6L2, CLSTN3, CLASP2, DNAAF9, PPFIA2, FXYD6, RBFOX2, CELSR3, ATP1A3, POU3F3, DTNA, FAM131B, ENO2,
MYEF2, SCN3B, FRRS1L, RAB3A, NAPB, ITSN1, PAK3, SLC22A17, ELAVL3, RUFY3, CADM3, CLIP3, ADCY1, PRRT2, RP5-1187M17.10, ENC1, CRMP1, SCRN1, PSD3, B4GAT1, HIPK2, NREP, INA, RP3-403A15.5, NTRK3,
SPTAN1, KIF5A, CORO2B, SRGAP3, PSD2, PNMA2, NRXN1, NMNAT2, RAB6B, VANGL2, TTC3, DCLK2, DYNC1LI2, AGPAT4, FAM168A, ADGRL3, GDI1, AGAP1, MAP2, NCAM1, SLC4A8, NSG2, SEPTIN3, NBEA, PREPL

Set: Cerebellar agenesis
